Organism: Macaca mulatta
Source: Gene Ontology annotations
Aspect: cellular component
Evidence codes: IBA biological aspect of ancestor; IEA electronic annotation

Genes annotated directly (3):
- LOC114675523: is active in, IBA
- TMX1 (thioredoxin related transmembrane protein 1): is active in, IEA
- EIF2AK3 (eukaryotic translation initiation factor 2 alpha kinase 3): is active in, IEA

Genes annotated directly: is active in, IBA | located in, IEA (4):
- PDZD8 (PDZ domain containing 8)
- TMX2 (thioredoxin related transmembrane protein 2)
- FATE1 (fetal and adult testis expressed 1)
- MBOAT7 (membrane bound O-acyltransferase domain containing 7)

Genes annotated directly: located in, IEA (15):
ACSL4 AHCYL1 ATG5 BCAP31 BCL2L10 CANX CLCC1 PSEN1 RAB38 SERAC1 STX17 TMEM41B TOMM40 VPS13A ZFYVE1

GO term: mitochondria-associated endoplasmic reticulum membrane contact site
A zone of apposition between endoplasmic-reticulum and mitochondrial membranes, structured by bridging complexes. These contact sites are thought to facilitate inter-organelle calcium and phospholipid exchange.
Identifier: GO:0044233
Synonyms: endoplasmic reticulum-mitochondrion membrane contact site; ER-mitochondrion membrane contact site; mitochondria-associated ER membrane; mitochondria-associated membrane; mitochondria-endoplasmic reticulum (ER) contact
Parent terms: is a organelle membrane contact site
